CEP-11004
Homo sapiens, Harmonizome dataset CTD Gene-Chemical Interactions

Link: http://ctdbase.org/detail.go?type=chem&acc=C469298
Set type: chemical
Association: gene-chemical associations by manual literature curation
Measurement: association by literature curation

Genes (13):
AKT1, BCL2L11, CD83, CD86, IL10, IL6, JUN, MAPK14, MAPK8, MAPK9, NPPA, NPPB, TNF
